GO term: oxidoreductase activity, acting on paired donors, with incorporation or reduction of molecular oxygen, NAD(P)H as one donor, and incorporation of one atom of oxygen
Species: Aspergillus nidulans FGSC A4
Database: Gene Ontology annotations
Description: Catalysis of an oxidation-reduction (redox) reaction in which hydrogen or electrons are transferred from NADH or NADPH and one other donor, and one atom of oxygen is incorporated into one donor.
Identifier: GO:0016709
Parent terms: is a monooxygenase activity; is a oxidoreductase activity, acting on paired donors, with incorporation or reduction of molecular oxygen
Child terms with annotated genes: N,N-dimethylaniline monooxygenase activity (19); kynurenine 3-monooxygenase activity (1); 4-hydroxybenzoate 3-monooxygenase [NAD(P)H] activity (1); 3-demethoxyubiquinone 3-hydroxylase (NADH) activity (1)
Aspect: molecular function
Evidence codes: IEA electronic annotation

Genes annotated directly: enables, IEA (21):
ANIA_02075, ANIA_03536, ANIA_04344, ANIA_05044, ANIA_05507, ANIA_06130, ANIA_07251, ANIA_07415, ANIA_07418, ANIA_08206, ANIA_08370, ANIA_08592, ANIA_08756, ANIA_09029, ANIA_10084, ANIA_10582, ANIA_10814, ANIA_10952, ANIA_11187, apdD, COQ7

Further genes annotated to more specific terms (19):
- ANIA_02558 (flavin-containing monooxygenase)
- ANIA_03488 (flavin-containing monooxygenase)
- ANIA_08757 (flavin-containing monooxygenase)
- ANIA_07228 (flavin-containing monooxygenase)
- ANIA_02629 (uncharacterized protein)
- stcW
- ANIA_08537 (flavin-containing monooxygenase)
- ANIA_02197 (uncharacterized protein)
- ANIA_04110 (protein fmoB)
- ANIA_03043 (uncharacterized protein)
- ANIA_04151 (flavin-containing monooxygenase)
- ANIA_00027 (flavin-containing monooxygenase)
- ANIA_09282 (flavin-containing monooxygenase)
- ANIA_05338 (uncharacterized protein)
- ANIA_01877 (flavin-containing monooxygenase)
- bna4 (kynurenine 3-monooxygenase)
- ANIA_05054 (flavin-containing monooxygenase)
- ANIA_00025 (flavin-containing monooxygenase)
- ANIA_11089 (flavin-containing monooxygenase)
